acyl-CoA metabolic process
Candida parapsilosis CDC317, Gene Ontology annotations

The chemical reactions and pathways involving acyl-CoA, any derivative of coenzyme A in which the sulfhydryl group is in thiolester linkage with an acyl group.

Identifier: GO:0006637
Synonyms: acyl-CoA metabolism
Parent terms: is a nucleoside phosphate metabolic process; is a sulfur compound metabolic process; is a purine-containing compound metabolic process
Child terms with annotated genes: acetyl-CoA metabolic process (6); acyl-CoA biosynthetic process (3)
Aspect: biological process
Evidence codes: IEA electronic annotation

Genes annotated directly: acts upstream of or within, IEA (7):
CPAR2_107990, CPAR2_209810, CPAR2_209820, CPAR2_209830, CPAR2_209840, CPAR2_212140, TES15

Further genes annotated to more specific terms (6):
ACS1, ACS2, CPAR2_807090, ERG13, HMG1, MVD
